Central Neuropathic Pain
Homo sapiens, Harmonizome dataset DisGeNET Gene-Disease Associations

Link: https://www.disgenet.org/browser/0/1/0/C4087506
Set type: disease
Association: gene-disease associations curated from genetic association studies
Measurement: genetic association by data aggregation from genome-wide association and other genetic association studies

Genes (9):
- PHEX (phosphate regulating endopeptidase X-linked)
- NLRP3 (NLR family pyrin domain containing 3)
- DUSP26 (dual specificity phosphatase 26)
- CSF2 (colony stimulating factor 2)
- BDNF (brain derived neurotrophic factor)
- NGF (nerve growth factor)
- MOG (myelin oligodendrocyte glycoprotein)
- NGFR (nerve growth factor receptor)
- LAMC2 (laminin subunit gamma 2)
